germ plasm
Danio rerio, Gene Ontology annotations

Differentiated cytoplasm associated with an oocyte, egg or early embryo that will be inherited by the cells that will give rise to the germ line.

Identifier: GO:0060293
Parent terms: is a cytoplasm
Child terms with annotated genes: P granule (21)
Aspect: cellular component
Evidence codes: IDA direct assay; IEA electronic annotation; IMP mutant phenotype

Genes annotated directly (3):
- nanos1 (nanos homolog 1): located in, IDA PMID:11691838; IEA
- nanos3 (nanos homolog 3): located in, IEA
- tdrd6a (tudor domain containing 6a): is active in, IMP PMID:30086300

Further genes annotated to more specific terms (19):
- tdrd7a (tudor domain containing 7 a)
- tdrd5 (tudor domain containing 5)
- snrpg (small nuclear ribonucleoprotein polypeptide G)
- mov10a (Mov10 RNA helicase a)
- dnd1 (DND microRNA-mediated repression inhibitor 1)
- ddx3xa (DEAD-box helicase 3 X-linked a)
- piwil1 (piwi-like RNA-mediated gene silencing 1)
- tdrd9 (tudor domain containing 9)
- mov10b.1 (Mov10 RNA helicase b, tandem duplicate 1)
- ddx4 (DEAD-box helicase 4)
- helz (helicase with zinc finger)
- mov10b.2 (Mov10 RNA helicase b, tandem duplicate 2)
- tdrd15 (tudor domain containing 15)
- piwil2 (piwi-like RNA-mediated gene silencing 2)
- tdrd1 (tudor domain containing 1)
- ddx3xb (DEAD-box helicase 3 X-linked b)
- exd1 (exonuclease 3'-5' domain containing 1)
- henmt1 (HEN methyltransferase 1)
- tdrd7b (tudor domain containing 7 b)
